Organism: Caenorhabditis elegans
Source: Gene Ontology annotations
Aspect: biological process
Evidence codes: IMP mutant phenotype

Genes annotated directly (1):
- dat-1 (Sodium-dependent dopamine transporter): involved in, IMP PMID:23721876

GO term: negative regulation of cellular response to oxidopamine
Any process that stops, prevents or reduces the frequency, rate or extent of cellular response to oxidopamine.
Identifier: GO:1905847
Synonyms: down regulation of cellular response to oxidopamine; down-regulation of cellular response to oxidopamine; downregulation of cellular response to oxidopamine
Parent terms: is a negative regulation of cellular process; is a negative regulation of response to stimulus; is a regulation of cellular response to oxidopamine
Regulates: negatively regulates cellular response to oxidopamine
